Gene set: H3K4me3_Skeletal Muscle (part 2 of 2)
Species: Homo sapiens
Database: Harmonizome dataset Roadmap Epigenomics Histone Modification Site Profiles
Set type: histone modification site profile
Association: gene-histone modification site profile associations by modification of histone near gene in cell or tissue
Measurement: histone DNA-binding by ChIP-seq

Genes, continued:
MNS1, MOAP1, MOB1A, MOCS2, MOGAT1, MON1B, MORN2, MOSPD1, MOXD1, MPHOSPH10, MPHOSPH6, MPND, MPP1, MPP3, MPP7, MPPE1, MPST, MPV17L, MPV17L2, MREG, MRM2, MRM3, MRNIP, MRPL1, MRPL12,
MRPL13, MRPL16, MRPL2, MRPL20, MRPL21, MRPL30, MRPL32, MRPL37, MRPL38, MRPL4, MRPL45, MRPL45P2, MRPL46, MRPL49, MRPL55, MRPL58, MRPL9, MRPS11, MRPS12, MRPS14, MRPS16, MRPS18A, MRPS27, MRPS33, MRPS35,
MRPS7, MRTFA, MSH2, MSL3B, MSMO1, MSRA, MST1R, MSTO1, MT1A, MT1DP, MT1F, MT1G, MT1M, MT2A, MT3, MTARC1, MTBP, MTCP1, MTERF2, MTFR2, MTG2, MTHFD1, MTHFD2L, MTHFSD, MTIF2,
MTMR1, MTMR10, MTMR11, MTMR12, MTMR2, MTMR8, MTMR9, MTREX, MTRF1, MTRFR, MTRR, MTX3, MUTYH, MVB12A, MVD, MVK, MX1, MXD3, MYBBP1A, MYBL1, MYCBP2, MYCNOS, MYDGF, MYF6, MYH10,
MYH7B, MYLK, MYLK-AS1, MYO1D, MYO5A, MYO7A, MYO9B, MYOCD, MYOZ3, MZF1, MZT1, MZT2A, MZT2B, N4BP2, NAA40, NAA60, NAB1, NACAD, NAGPA, NALCN, NALF1, NANP, NAP1L3, NAPRT, NARF,
NASP, NAT10, NAXE, NBEA, NBPF3, NBR2, NCAPD2, NCAPH2, NCBP2, NCDN, NCK1, NCKIPSD, NCLN, NCOA7, NCOR1, NCS1, NDC1, NDC80, NDE1, NDP, NDST4, NDUFA1, NDUFA10, NDUFA12, NDUFA6,
NDUFAF1, NDUFAF2, NDUFAF3, NDUFAF6, NDUFAF7, NDUFAF8, NDUFB11, NDUFB5, NDUFB7, NDUFB9, NDUFS2, NDUFS3, NDUFS5, NDUFS6, NDUFV1, NEBL, NECAB1, NECAP1, NECTIN1, NECTIN3, NEFL, NEGR1, NEK10, NEK11, NEK2,
NELFB, NELL1, NEMP1, NEU1, NEURL2, NEURL4, NFATC1, NFE2, NFKBID, NFKBIZ, NFRKB, NFS1, NFXL1, NGDN, NGLY1, NHEJ1, NHLRC1, NHLRC4, NHSL2, NHSL3, NICN1, NICOL1, NID1, NIN, NINL,
NIPAL1, NIT1, NKAIN1, NKAIN2, NKAIN3, NKD1, NKRF, NKX2-1, NKX3-1, NLK, NLRP14, NMB, NME1, NME1-NME2, NME5, NME6, NME9, NMNAT3, NMT2, NNAT, NNT, NOC2L, NOL10, NOL4, NOL4L,
NOL9, NOP14, NOP16, NOP2, NOP53, NOPCHAP1, NOS1, NOTCH1, NOX5, NOXA1, NPHP3, NPHP3-ACAD11, NPHP3-AS1, NPHP4, NPLOC4, NPM2, NPM3, NPNT, NPPC, NPR2, NPRL3, NQO1, NR1H3, NR2C1, NR2C2AP,
NR2F6, NR3C1, NR4A3, NRBP2, NRF1, NRGN, NRIP3, NRK, NSA2, NSD2, NSL1, NSMAF, NSMCE1, NSMF, NSUN5, NT5C, NT5C3A, NT5C3B, NT5DC2, NTAN1, NTAQ1, NTF3, NTHL1, NTRK1, NTRK3,
NUB1, NUBPL, NUCB2, NUDCD1, NUDCD2, NUDT1, NUDT11, NUDT12, NUDT16L2P, NUDT17, NUDT18, NUDT19, NUDT2, NUDT21, NUDT5, NUDT7, NUDT8, NUF2, NUMA1, NUP107, NUP133, NUP160, NUP188, NUP205, NUP210,
NUP35, NUP54, NUP58, NUP62, NUP62CL, NUP85, NUP88, NUP93, NUSAP1, NVL, NXF1, NXT1, OAS3, OASL, OBI1, OCIAD1, OCIAD2, ODAD2, ODAD4, ODC1, OFD1, OGFOD1, OGFOD3, OGFR, OGG1,
OIP5, OLA1, OLMALINC, OMA1, OPA3, OPHN1, OR9Q1, ORAI2, ORC2, ORC3, ORMDL1, ORMDL3, OSBP2, OSBPL1A, OSBPL3, OSBPL6, OSCP1, OSGEP, OSGEPL1, OSM, OSR2, OSTM1, OTUB2, OTULIN, OVOL2,
OXCT1, OXGR1, OXLD1, OXSM, OXSR1, OXT, P2RX4, P2RX5, P2RX5-TAX1BP3, P2RX6, P2RY2, P3H4, P4HA3, PA2G4, PAAF1, PABPC1L, PABPC4L, PACC1, PACRGL, PACS2, PAFAH1B3, PAFAH2, PAK1IP1, PAK4, PAK6-AS1,
PALM2AKAP2, PALS1, PAN2, PAN3-AS1, PANK4, PAPSS1, PAQR8, PAQR9, PARD3B, PARD6A, PARD6B, PARD6G, PARG, PARP14, PARP15, PARP2, PARP3, PARP9, PARPBP, PARS2, PATJ, PATL1, PAXBP1-AS1, PAXX, PBK,
PBLD, PC, PCBD1, PCBP1, PCBP4, PCDHB14, PCDHB4, PCDHB9, PCED1A, PCGF6, PCK2, PCLAF, PCLO, PCMTD1, PCNP, PCNT, PCOLCE2, PCOTH, PCP4L1, PCSK4, PCSK9, PDAP1, PDCD10, PDCD2, PDCD2L,
PDCD6, PDE10A, PDE1B, PDE1C, PDE4A, PDE8B, PDE9A, PDHA1, PDHB, PDK3, PDSS1, PDXDC2P-NPIPB14P, PDZD11, PDZD7, PDZD9, PECR, PELI2, PEMT, PEPD, PEX1, PEX10, PEX11A, PEX13, PEX16, PEX39,
PFDN2, PFKM, PFN4, PGAM5, PGAP1, PGAP3, PGAP4, PGAP6, PGBD4, PGCKA1, PGD, PGLS, PGM2, PGM2L1, PGPEP1, PHB1, PHB2, PHETA1, PHF21B, PHF7, PHKA2, PHLDA2, PHOSPHO1, PHPT1, PHTF1,
PHYH, PHYHIPL, PI4K2B, PIAS3, PICK1, PIEZO2, PIGA, PIGB, PIGH, PIGK, PIGM, PIGO, PIGU, PIGW, PIGX, PIGZ, PIK3CG, PIK3R2, PIK3R6, PILRB, PIM2, PIMREG, PINX1, PIP4P1, PIP5KL1,
PITHD1, PITPNB, PITPNC1, PITPNM3, PITRM1, PJA1, PJA2, PJVK, PKD1, PKD2L2, PKIA, PKIB, PKP2, PLA2G12A, PLA2G7, PLA2R1, PLAAT5, PLAG1, PLAGL1, PLBD1, PLBD2, PLCB2, PLCB4, PLCE1, PLCXD1,
PLCXD2, PLCXD3, PLD1, PLD5, PLEKHA5, PLEKHA7, PLEKHG5, PLEKHH1, PLEKHM1P1, PLEKHM3, PLIN4, PLK1, PLK4, PLLP, PLOD3, PLPBP, PLPP4, PLPP5, PLPPR1, PLPPR5, PLRG1, PLS1, PLSCR3, PLSCR4, PLXNA3,
PLXNA4, PMAIP1, PML, PMM1, PMM2, PMS2P1, PMS2P4, PMS2P5, PNMA2, PNMA8A, PNO1, PNPLA7, PNPT1, POC1A, POLA1, POLA2, POLD2, POLD3, POLDIP2, POLE4, POLL, POLQ, POLR1C, POLR1D, POLR2B,
POLR2D, POLR2F, POLR2I, POLR2J3, POLR2J4, POLR3C, POLR3D, POLR3E, POLR3F, POLR3H, POLR3K, POM121, POM121C, POM121L2, POMC, POMP, POMZP3, POP1, POP4, POP7, POPDC1, POPDC1-AS1, POPDC3, POR, PORCN,
POU2AF3, PPCS, PPFIA2, PPHLN1, PPIB, PPIEL, PPIL3, PPIL6, PPM1F, PPM1H, PPM1J, PPM1M, PPME1, PPOX, PPP1R13B, PPP1R26, PPP1R3G, PPP1R42, PPP1R7, PPP1R9B, PPP2R3B, PPP2R3C, PPP2R5E, PPP4R3B, PPP6R2,
PQBP1, PRC1, PRCC, PRDM10, PRDM10-DT, PRDM16, PRDX4, PRELID3A, PRICKLE4, PRIM1, PRIM2, PRKACB, PRKAG2, PRKCD, PRKCE, PRKD1, PRKDC, PRKN, PRKRA, PRMT2IP, PRMT3, PRMT5, PRMT7, PRMT9, PROCA1,
PRODH, PROK2, PRORP, PRPF3, PRPF31, PRPF4, PRPF40B, PRPF6, PRPSAP1, PRR11, PRR13, PRR5-ARHGAP8, PRR7, PRRG4, PRRT3, PRRT4, PRSS12, PRSS30P, PRTFDC1, PRTG, PRXL2B, PRXL2C, PSAT1, PSD3, PSEN1,
PSMA2, PSMA3-AS1, PSMA7, PSMB5, PSMB7, PSMB8, PSMC3IP, PSMC4, PSMD14, PSMD5, PSMD7, PSME2, PSME3IP1, PSMG1, PSMG3, PSPH, PSRC1, PTCD2, PTCH2, PTCHD4, PTDSS1, PTDSS2, PTENP1, PTER, PTGDR,
PTGDS, PTGES, PTGIR, PTGR2, PTH2R, PTK2, PTMS, PTN, PTPDC1, PTPMT1, PTPN13, PTPN18, PTPN2, PTPN3, PTPN5, PTPRG, PTPRZ1, PTRH1, PTRH2, PTRHD1, PUDP, PUM3, PURG, PUS10, PUS3,
PWP1, PWWP2A, PWWP2B, PXMP4, PXYLP1, PYCARD, PYGL, PYROXD2, QARS, QNG1, QPCT, QPCTL, QPRT, QRSL1, QSER1, QTRT1, QTRT2, R3HDM4, RAB15, RAB23, RAB26, RAB27A, RAB28, RAB29, RAB2B,
RAB30, RAB35, RAB36, RAB39A, RAB3A, RAB3IP, RAB4B, RAB4B-EGLN2, RAB5C, RAB9B, RABAC1, RABEP2, RABEPK, RABGAP1L, RABGGTA, RABIF, RABL2A, RABL2B, RABL3, RACGAP1, RAD1, RAD18, RAD21L1, RAD51, RAD51AP1,
RAD51AP2, RAD51D, RAD54B, RAD54L, RAD9A, RAE1, RAET1E, RAET1G, RAET1K, RAET1L, RAI14, RALBP1, RALGDS, RAMAC, RAN, RANBP1, RANBP17, RANGAP1, RANGRF, RAP1GDS1, RAPGEF6, RARS1, RARS2, RASD2, RASEF,
RASGRP1, RASL10B, RASL11B, RASSF6, RASSF7, RASSF8, RAVER2, RBAK, RBAK-RBAKDN, RBBP7, RBIS, RBKS, RBL1, RBM10, RBM19, RBM25, RBM41, RBM42, RBM48, RBM8A, RBMX2, RBP1, RBP4, RBPMS2, RCAN1,
RCBTB1, RCE1, RCN1, RCOR1, RCOR3, RDH10, RECQL5, REEP2, REEP3, REEP4, REEP6, RELA, RELB, RELCH, RELL2, RELN, REPS2, RER1, RETREG1, REV1, REXO4, RFC1, RFC2, RFC3, RFC4,
RFLNA, RFT1, RFX5, RFX7, RFX8, RFXANK, RGL2, RGS10, RGS17, RGS22, RGS5, RGS7BP, RGS9, RGS9BP, RHBDL2, RHBDL3, RHBG, RHEBL1, RHOBTB1, RHOBTB3, RHOV, RHPN1-AS1, RIBC2, RIC1, RIC3,
RIC8A, RIC8B, RICTOR, RIDA, RIIAD1, RIMKLA, RIMS3, RIPPLY2, RIPPLY3, RITA1, RMI2, RNASE4, RNASEH1, RNASET2, RND1, RND2, RNF103-CHMP3, RNF113A, RNF115, RNF123, RNF126, RNF135, RNF141, RNF169, RNF182,
RNF20, RNF207, RNF214, RNF26, RNF31, RNF32, RNF32-DT, RNFT2, RNLS, RNMT, ROBO1, ROBO3, ROCK1P1, ROMO1, ROPN1L, RPA1, RPA2, RPAIN, RPAP1, RPAP3, RPL17, RPL17-C18orf32, RPL23A, RPL23AP7, RPL23AP82,
RPL26, RPL26L1, RPL28, RPL32P3, RPL34, RPL36A, RPL36A-HNRNPH2, RPL36AL, RPL37A, RPL39L, RPL7A, RPL7L1, RPL9, RPN2, RPP25, RPP38-DT, RPP40, RPPH1, RPRML, RPS15, RPS21, RPS23, RPS27L, RPS5, RPS6KA1,
RPS6KA2, RPS6KA6, RPS7, RPUSD1, RRN3, RRN3P3, RRP12, RRP15, RRP7A, RRP7BP, RRP9, RSBN1L, RSF1, RSPH1, RSPH4A, RSPO2, RSPRY1, RTKN2, RTL10, RTN1, RTN4IP1, RTN4RL1, RTTN, RUBCNL, RUFY4,
RUNDC1, RUNDC3A, RUNDC3B, RUNX2, RWDD3, RWDD4, RXFP3, RXYLT1, RYBP, RYK, RYR3, S100PBP, SAAL1, SAC3D1, SACK1G, SAFB, SAMD1, SAMD12, SAMD14, SAMD5, SAMD9L, SAMTOR, SANBR, SAP130, SAP30,
SAP30BP, SARM1, SATB2, SAXO2, SAXO6, SAYSD1, SBDSP1, SBK1, SBSPON, SCAMP1, SCAP, SCARNA16, SCD, SCGB2B2, SCGB2B3P, SCIN, SCLY, SCML2, SCN3A, SCN3B, SCN5A, SCN8A, SCN9A, SCNN1G, SCO1,
SCPEP1, SCRIB, SCUBE2, SCUBE3, SCYL2, SDF2L1, SDHAF1, SDHAF2, SDHAP1, SDHAP2, SDHAP3, SDHD, SDK2, SDSL, SEC11C, SEC14L5, SEC16A, SEC23A, SEC61A2, SEC61G, SECTM1, SEH1L, SEL1L, SELENOI, SELENOS,
SELL, SEMA3A, SEMA3E, SEMA4B, SEMA4F, SEMA5B, SEMA6A, SENP1, SENP2, SEPHS1, SEPTIN10, SEPTIN5, SEPTIN7P2, SEPTIN7P9, SEPTIN9, SERAC1, SERF2, SERGEF, SERHL2, SERINC1, SERINC4, SERP1, SESN3, SETBP1, SETD6,
SETDB2, SEZ6L, SF3B2, SF3B5, SF3B6, SFI1, SFMBT1, SFR1, SFXN2, SFXN3, SFXN4, SGCA, SGO1, SGO2, SGSH, SGSM1, SGSM3, SH2B1, SH2D4A, SH2D5, SH3BGR, SH3GL2, SH3KBP1, SHARPIN, SHBG,
SHC2, SHC3, SHC4, SHCBP1, SHF, SHISA3, SHISA5, SHISAL2A, SHOC2, SHPK, SHQ1, SHROOM4, SIRT6, SIX5, SIX6, SKA1, SKA2, SKIC3, SKIDA1, SKP2, SLBP, SLC10A3, SLC10A4, SLC10A7, SLC12A9,
SLC15A3, SLC16A1, SLC16A12, SLC16A13, SLC16A2, SLC16A6, SLC16A9, SLC17A5, SLC18B1, SLC1A2, SLC20A2, SLC22A4, SLC25A1, SLC25A10, SLC25A14, SLC25A16, SLC25A17, SLC25A18, SLC25A19, SLC25A23, SLC25A27, SLC25A29, SLC25A32, SLC25A33, SLC25A48,
SLC25A5, SLC25A5-AS1, SLC25A51, SLC26A11, SLC26A2, SLC26A6, SLC27A2, SLC27A6, SLC2A10, SLC2A13, SLC2A4RG, SLC2A6, SLC2A8, SLC30A6, SLC30A7, SLC30A9, SLC31A1, SLC33A2, SLC35A1, SLC35A2, SLC35A3, SLC35A5, SLC35B1, SLC35B4, SLC35D4,
SLC35E3, SLC35F1, SLC35H1, SLC36A4, SLC37A2, SLC38A10, SLC38A11, SLC38A6, SLC38A7, SLC38A9, SLC39A14, SLC39A8, SLC43A2, SLC44A3, SLC45A3, SLC46A2, SLC4A11, SLC4A8, SLC52A2, SLC5A6, SLC66A1, SLC66A3, SLC67A2, SLC6A20, SLC6A4,
SLC6A9, SLC71A2, SLC7A11, SLC7A6OS, SLC8A1, SLC9A2, SLC9A3-OT1, SLC9A6, SLC9A7, SLC9A7P1, SLC9B1, SLC9C2, SLCO1C1, SLCO2A1, SLCO4C1, SLEAR, SLF1, SLFN12, SLFN12L, SLFN13, SLFN5, SLIRP, SLIT2, SLITRK3, SLITRK5,
SLITRK6, SLPI, SLX4, SLX9, SMAGP, SMARCA4, SMARCAL1, SMARCC2, SMARCD3, SMC1B, SMC6, SMCO4, SMG9, SMIM10, SMIM10L2A, SMIM10L2B, SMIM15, SMIM26, SMIM29, SMIM43, SMIM8, SMNDC1, SMOC1, SMPD1, SMPD2,
SMPD3, SMU1, SMYD2, SMYD3, SMYD4, SMYD5, SNAI3, SNAP23, SNAP25, SNAP91, SNCB, SNF8, SNHG10, SNHG4, SNHG7, SNHG9, SNORA13, SNORA14B, SNORA16A, SNORA21, SNORD101, SNORD27, SNORD28, SNORD45A, SNORD46,
SNORD49A, SNORD49B, SNORD52, SNORD54, SNORD59A, SNORD74, SNPH, SNRNP200, SNRNP25, SNRNP27, SNRNP40, SNRPA, SNRPC, SNRPD2, SNRPE, SNX15, SNX17, SNX20, SNX29, SNX30, SNX32, SNX4, SOCS1, SOCS4, SOD2,
SOD3, SON, SORD, SOS2, SOWAHB, SOWAHC, SOX11, SOX2, SOX21, SOX30, SOX5, SOX7, SP140L, SP8, SPACA9, SPAG16, SPAG17, SPAG5, SPAG5-AS1, SPAST, SPATA13, SPATA24, SPATA32, SPATA33, SPATA7,
SPC24, SPC25, SPCS1, SPDYA, SPEF2, SPESP1, SPHK1, SPHK2, SPICE1, SPIN2A, SPIN2B, SPIN3, SPINT1, SPIRE1, SPNS1, SPOCK3, SPON2, SPOUT1, SPRING1, SPRY3, SPRYD3, SPRYD7, SPSB4, SPTLC1, SPTLC2,
SPTSSB, SQSTM1, SRBD1, SRCAP, SREBF2, SRGAP3, SRM, SRP54, SRPK2, SRPRA, SRPX, SRRM1, SRSF11, SRSF2, SRSF6, SRY, SS18L1, SS18L2, SSB, SSBP1, SSNA1, SSR2, SSR4, SSU72, SSX2IP,
ST20-AS1, ST3GAL3, ST3GAL5, ST6GALNAC2, ST6GALNAC4, ST6GALNAC5, ST7-AS1, ST7-OT4, ST8SIA2, STAG3L4, STAMBPL1, STARD10, STARD4, STARD5, STARD8, STAT6, STEAP1, STEAP1B, STEAP3, STIL, STIMATE, STIMATE-MUSTN1, STK11IP, STK24, STK26,
STK32A, STK32B, STK32C, STK33, STOX1, STPG1, STRA13, STRADA, STRBP, STRN, STX11, STX18, STX1A, STX8, STXBP4, STYK1, SUCLG2, SUCO, SUGP2, SUGT1, SUGT1P1, SUGT1P3, SULT1A1, SULT1C4, SUMF1,
SUMF2, SUPT3H, SURF1, SURF2, SUSD4, SUV39H1, SUV39H2, SUZ12P1, SVBP, SVIL, SVIP, SWI5, SWSAP1, SYCE2, SYDE1, SYMPK, SYNGR1, SYNGR4, SYNJ1, SYNJ2, SYNJ2BP, SYNJ2BP-COX16, SYNRG, SYP, SYT17,
SYT3, SYT6, SYT7, SYT9, SYTL4, SYVN1, SZT2, TACO1, TACR3, TACSTD2, TADA2A, TADA3, TAF13, TAF1B, TAF4, TAF6, TAF6L, TAF9, TAF9B, TAMM41, TANGO6, TAPBPL, TARS3, TASOR, TASP1,
TATDN1, TATDN3, TBC1D1, TBC1D15, TBC1D16, TBC1D19, TBC1D2, TBC1D32, TBC1D5, TBC1D7, TBC1D8B, TBCB, TBCCD1, TBCD, TBCE, TBCK, TBK1, TBKBP1, TBL1Y, TBX6, TBXA2R, TBXT, TCEAL3, TCEAL4, TCEAL5,
TCEAL7, TCEAL8, TCF15, TCF24, TCF25, TCF3, TCFL5, TCP1, TCTN1, TCTN2, TDP1, TDP2, TEAD2, TECPR1, TEDC2, TEKT1, TEKT2, TEKT3, TEKT4P2, TELO2, TENT5B, TEP1, TEPSIN, TERF2, TESK1,
TESPA1, TEX10, TEX30, TEX9, TFAM, TFAP2C, TFB1M, TFIP11, TFPT, TGFA, TGIF1, TGS1, THADA, THAP1, THAP10, THAP12, THAP2, THAP5, THAP7, THAP7-AS1, THAP8, THBD, THBS3, THEM6, THG1L,
THNSL2, THOC1, THOC3, THOC5, THOC7, THSD1P1, THYN1, TICRR, TIGD4, TIGD6, TIMELESS, TIMM13, TIMM17B, TIMM23, TIMM29, TIMP4, TIPIN, TIPRL, TIRAP, TLCD3A, TLE2, TLK2, TLR3, TLR6, TM2D1,
TM2D2, TM2D3, TM7SF2, TM9SF1, TMA16, TMC7, TMCO1, TMED1, TMED2, TMEFF2, TMEM106A, TMEM106B, TMEM116, TMEM117, TMEM120A, TMEM121B, TMEM126B, TMEM127, TMEM132A, TMEM134, TMEM138, TMEM141, TMEM143, TMEM147, TMEM14C,
TMEM160, TMEM161A, TMEM163, TMEM169, TMEM17, TMEM171, TMEM176B, TMEM18, TMEM181, TMEM183A, TMEM183BP, TMEM186, TMEM192, TMEM196, TMEM198B, TMEM200B, TMEM203, TMEM208, TMEM219, TMEM220, TMEM222, TMEM229A, TMEM230, TMEM232, TMEM234,
TMEM237, TMEM25, TMEM250, TMEM255B, TMEM256, TMEM256-PLSCR3, TMEM258, TMEM266, TMEM267, TMEM37, TMEM39B, TMEM42, TMEM43, TMEM44, TMEM45A, TMEM50B, TMEM53, TMEM54, TMEM59, TMEM67, TMEM68, TMEM79, TMEM80, TMEM87A, TMEM97,
TMLHE, TMPO, TMPPE, TMPRSS12, TMSB15A, TMSB15B, TMTC2, TMTC4, TMUB2, TMX1, TMX2, TMX2-CTNND1, TNC, TNFAIP8, TNFRSF10C, TNFRSF11B, TNFSF13B, TNFSF15, TNK1, TNNC1, TOLLIP, TOM1L2, TOMM22, TOMM40, TOMM5,
TONSL, TOP1MT, TOP6BL, TOPBP1, TOR2A, TOR3A, TOR4A, TOX, TOX2, TOX4, TP53, TP53BP1, TP53BP2, TP53RK, TP53TG1, TPD52, TPD52L2, TPGS1, TPK1, TPPP, TPR, TPRG1L, TPRKB, TPTE2P1, TPTEP1,
TPX2, TRABD, TRAIP, TRAM1L1, TRAP1, TRAPPC1, TRAPPC10, TRAPPC11, TRAPPC13, TRAPPC2, TRAPPC2B, TRAPPC2L, TRAPPC9, TRERF1, TRHDE, TRIM2, TRIM21, TRIM23, TRIM37, TRIM41, TRIM59, TRIM6, TRIM6-TRIM34, TRIM61, TRIM62,
TRIM67, TRIM7, TRIM71, TRIOBP, TRIP13, TRIP6, TRMO, TRMT11, TRMT13, TRMT2A, TRMT2B, TRMT5, TRMT6, TRNAU1AP, TROAP, TRPA1, TRPC1, TRPC3, TRPC4, TRUB2, TSACC, TSC2, TSEN34, TSGA10, TSHR,
TSHZ1, TSLIG1, TSLIG3C, TSNARE1, TSNAX, TSNAX-DISC1, TSPAN11, TSPAN12, TSPAN19, TSPAN2, TSPAN8, TSPAN9, TSPYL3, TSR2, TSR3, TSSK6, TTBK2, TTC12, TTC14, TTC23, TTC23L, TTC28, TTC28-AS1, TTC38, TTC4,
TTC8, TTC9, TTI2, TTK, TTLL1, TTLL12, TTLL3, TTLL6, TTPAL, TUBA1C, TUBB6, TUBD1, TUBGCP3, TUBGCP5, TUFM, TUT1, TVP23B, TVP23C, TVP23C-CDRT4, TWF1, TWIST2, TWSG1, TXN2, TXNL4A, TXNRD1,
TYMS, TYMSOS, TYRO3, TYROBP, TYSND1, TYW5, U2SURP, UAP1L1, UBA1, UBAP2L, UBE2C, UBE2D3, UBE2D4, UBE2Q2, UBE2Q2P1, UBE2S, UBE2T, UBE2V2, UBE2W, UBE3B, UBL5, UBLCP1, UBR7, UBTD1, UBXN11,
UBXN2A, UBXN8, UCHL3, UCK1, UCP1, UFL1, UFM1, UGT3A2, ULBP1, ULBP3, ULK3, ULK4, UNC119, UNK, UPF3B, UPK3A, UQCC1, UQCRB, UQCRC2, UQCRH, URB1, URB1-DT, URGCP, UROS, USE1,
USP18, USP20, USP27X, USP3, USP31, USP32, USP34, USP39, USP4, USP40, USP42, USP43, USP48, USP49, USP51, USP6NL, USPL1, UTP14A, UTP15, UTP20, UTP4, UTP6, UVRAG, UVSSA, UXS1,
UXT, VAC14, VAMP1, VAMP3, VAMP4, VAT1L, VAV2, VCPKMT, VIPAS39, VKORC1, VMA12, VMA21, VMA22, VMAC, VMP1, VNN1, VPS11, VPS16, VPS18, VPS26A, VPS26C, VPS28, VPS33A, VPS35, VPS35L,
VPS37D, VPS45, VPS4B, VPS50, VPS53, VRK2, VSNL1, VTA1, VTI1A, VWA1, VWA2, VWA3B, VWDE, WASF2, WASF3, WASHC2A, WASHC2C, WASHC3, WBP11, WBP1L, WBP2, WBP2NL, WDFY3, WDFY3-AS2, WDR12,
WDR18, WDR19, WDR3, WDR31, WDR35, WDR37, WDR4, WDR45, WDR45B, WDR48, WDR53, WDR5B, WDR6, WDR7, WDR73, WDR74, WDR89, WDR93, WDSUB1, WFDC3, WFIKKN2, WHAMMP3, WIPF2, WIPF3, WNK3,
WNT4, WRAP73, WSB2, WSCD1, WSCD2, XAF1, XG, XGY2, XK, XPO4, XPOT, XPR1, XRCC2, XRCC5, XRCC6, XRN1, XRN2, XTBD1, XXYLT1, XYLT2, YAE1, YBX3P1, YDJC, YEATS4, YES1,
YIF1A, YIF1B, YIPF2, YIPF3, YIPF4, YJU2, YPEL1, YPEL3, YRDC, YWHAH-AS1, ZBED3, ZBTB17, ZBTB20, ZBTB21, ZBTB39, ZBTB42, ZBTB45, ZBTB47, ZBTB48, ZBTB6, ZBTB7C, ZBTB8B, ZC2HC1A, ZC3H12D, ZC3H13,
ZC3H18, ZC3H3, ZC3H8, ZC3HAV1L, ZC4H2, ZCCHC10, ZCCHC17, ZCCHC18, ZCCHC9, ZCRB1, ZDHHC1, ZDHHC12, ZDHHC14, ZDHHC15, ZDHHC16, ZDHHC4, ZDHHC6, ZDHHC8, ZFAND2B, ZFAND4, ZFC3H1, ZFP1, ZFP14, ZFP30, ZFP41,
ZFP69B, ZFP91, ZFP91-CNTF, ZFPL1, ZFTA, ZFX, ZFYVE1, ZFYVE16, ZFYVE9, ZGRF1, ZHX2, ZIC3, ZMYM4, ZMYM5, ZMYND10, ZMYND19, ZNF114, ZNF134, ZNF143, ZNF148, ZNF160, ZNF165, ZNF169, ZNF18, ZNF20,
ZNF202, ZNF204P, ZNF213, ZNF214, ZNF215, ZNF217, ZNF23, ZNF232, ZNF235, ZNF239, ZNF24, ZNF250, ZNF251, ZNF252P, ZNF252P-AS1, ZNF254, ZNF271P, ZNF275, ZNF28, ZNF280C, ZNF285, ZNF286A, ZNF286B, ZNF30, ZNF321P,
ZNF331, ZNF333, ZNF334, ZNF33A, ZNF33B, ZNF34, ZNF354C, ZNF365, ZNF366, ZNF367, ZNF37BP, ZNF385B, ZNF396, ZNF398, ZNF414, ZNF420, ZNF425, ZNF428, ZNF43, ZNF431, ZNF432, ZNF436, ZNF438, ZNF442, ZNF445,
ZNF446, ZNF45, ZNF451, ZNF460, ZNF467, ZNF473, ZNF486, ZNF487, ZNF488, ZNF502, ZNF506, ZNF510, ZNF511, ZNF512, ZNF513, ZNF524, ZNF546, ZNF547, ZNF554, ZNF559, ZNF559-ZNF177, ZNF561, ZNF564, ZNF565, ZNF566,
ZNF567, ZNF574, ZNF576, ZNF579, ZNF582, ZNF584, ZNF585A, ZNF594, ZNF597, ZNF599, ZNF600, ZNF611, ZNF614, ZNF616, ZNF620, ZNF621, ZNF622, ZNF624, ZNF627, ZNF630, ZNF639, ZNF641, ZNF646, ZNF653, ZNF658,
ZNF664, ZNF664-RFLNA, ZNF668, ZNF670, ZNF670-ZNF695, ZNF671, ZNF678, ZNF681, ZNF687, ZNF691, ZNF695, ZNF696, ZNF697, ZNF70, ZNF700, ZNF701, ZNF702P, ZNF707, ZNF709, ZNF717, ZNF724, ZNF726, ZNF727, ZNF729, ZNF738,
ZNF747, ZNF75D, ZNF763, ZNF767P, ZNF777, ZNF778, ZNF781, ZNF786, ZNF788P, ZNF799, ZNF800, ZNF804A, ZNF804B, ZNF808, ZNF81, ZNF814, ZNF815P, ZNF816, ZNF816-ZNF321P, ZNF83, ZNF830, ZNF836, ZNF846, ZNF847P, ZNF853,
ZNF878, ZNF883, ZNF99, ZNG1A, ZNG1C, ZNG1E, ZNHIT1, ZNHIT6, ZP3, ZPBP, ZRANB2-AS1, ZRANB3, ZRSR2, ZSCAN16, ZSCAN20, ZSCAN21, ZSCAN30, ZSCAN31, ZSWIM2, ZSWIM3, ZSWIM6, ZYG11A, ZZZ3
